GO term: thiamine binding
Species: Drosophila melanogaster
Database: Gene Ontology annotations
Description: Binding to thiamine (vitamin B1), a water soluble vitamin present in fresh vegetables and meats, especially liver.
Identifier: GO:0030975
Synonyms: thiamin binding; vitamin B1 binding
Parent terms: is a vitamin binding; is a cation binding; is a alcohol binding; is a heterocyclic compound binding; is a sulfur compound binding
Aspect: molecular function
Evidence codes: IEA electronic annotation

Genes annotated directly (1):
- CG14721 (uncharacterized protein): enables, IEA
